Organism: Rattus norvegicus
Source: miRecords validated targets

Validated targets (1):
- Irs1 (insulin receptor substrate 1): PMID 21829658

microRNA: rno-miR-144
